Vertebral clefting
Homo sapiens, Human Phenotype Ontology gene annotations

Schisis (cleft or cleavage) of vertebral bodies.

Identifier: HP:0008428
Synonyms: Vertebral clefts
Parent terms: is a Abnormal vertebral body morphology
Child terms with annotated genes: Butterfly vertebrae (22); Coronal cleft vertebrae (18); Anterior clefting of vertebral bodies (1)

Genes with this phenotype in their diseases (9):
- ALPL (alkaline phosphatase, biomineralization associated): infantile hypophosphatasia (OMIM:241500)
- KMT2D (lysine methyltransferase 2D): Kabuki syndrome (ORPHA:2322, very frequent)
- RAD21 (RAD21 cohesin complex component): Cornelia de Lange syndrome 4 (OMIM:614701, 1/2)
- SOX5 (SRY-box transcription factor 5): Lamb-Shaffer syndrome (OMIM:616803, occasional)
- MESP2 (mesoderm posterior bHLH transcription factor 2): spondylocostal dysostosis 2, autosomal recessive (OMIM:608681)
- HSPA9 (heat shock protein family A (Hsp70) member 9): even-plus syndrome (OMIM:616854)
- KDM6A (lysine demethylase 6A): Kabuki syndrome (ORPHA:2322, very frequent)
- TBXT (T-box transcription factor T): sacral agenesis-abnormal ossification of the vertebral bodies-persistent notochordal canal syndrome (OMIM:615709, 1/3)
- STAG2 (STAG2 cohesin complex component): Holoprosencephaly 13, X-linked (OMIM:301043, 1/12)

Further genes annotated to more specific terms (33):
- ALDH1A2 (aldehyde dehydrogenase 1 family member A2)
- ALG12 (ALG12 alpha-1,6-mannosyltransferase)
- ARSL (arylsulfatase L)
- CHRNG (cholinergic receptor nicotinic gamma subunit)
- CHST3 (carbohydrate sulfotransferase 3)
- COG1 (component of oligomeric golgi complex 1)
- COL11A2 (collagen type XI alpha 2 chain)
- COL2A1 (collagen type II alpha 1 chain)
- CSGALNACT1 (chondroitin sulfate N-acetylgalactosaminyltransferase 1)
- DMRT2 (doublesex and mab-3 related transcription factor 2)
- FLNB (filamin B)
- FOXF1 (forkhead box F1)
- GNPAT (glyceronephosphate O-acyltransferase)
- HAAO (3-hydroxyanthranilate 3,4-dioxygenase)
- HSPG2 (heparan sulfate proteoglycan 2)
- IARS2 (isoleucyl-tRNA synthetase 2, mitochondrial)
- IPO8 (importin 8)
- LAMA5 (laminin subunit alpha 5)
- LONP1 (lon peptidase 1, mitochondrial)
- MBTPS2 (membrane bound transcription factor peptidase, site 2)
- NKX3-2 (NK3 homeobox 2)
- OTUD5 (OTU deubiquitinase 5)
- PEX7 (peroxisomal biogenesis factor 7)
- RIPPLY2 (ripply transcriptional repressor 2)
- SC5D (sterol-C5-desaturase)
- SIX6 (SIX homeobox 6)
- SLC10A7 (solute carrier family 10 member 7)
- SLC26A2 (solute carrier family 26 member 2)
- SOX2 (SRY-box transcription factor 2)
- TBX6 (T-box transcription factor 6)
- TRIP11 (thyroid hormone receptor interactor 11)
- TRPV4 (transient receptor potential cation channel subfamily V member 4)
- WBP11 (WW domain binding protein 11)
